# manganese ion transmembrane transport

Organism: Canis lupus familiaris
Source: Gene Ontology annotations
Aspect: biological process
Evidence codes: IBA biological aspect of ancestor; IEA electronic annotation

A process in which a manganese ion is transported from one side of a membrane to the other by means of some agent such as a transporter or pore.

Genes annotated directly (4):
- TMEM165 (transmembrane protein 165): involved in, IBA; IEA
- SLC11A1 (solute carrier family 11 member 1): involved in, IEA
- SLC11A2 (solute carrier family 11 member 2): involved in, IEA
- SLC39A8 (solute carrier family 39 member 8): involved in, IEA

Further genes annotated to more specific terms (1):
SLC30A10

Identifier: GO:0071421
Synonyms: manganese ion membrane transport; transmembrane manganese transport
Parent terms: is a manganese ion transport; is a monoatomic cation transmembrane transport
Child terms with annotated genes: manganese ion export across plasma membrane (1); mitochondrial manganese ion transmembrane transport (1)
